Organism: Homo sapiens
Source: Harmonizome dataset Sanger Dependency Map Cancer Cell Line Proteomics
Set type: cell line
Association: gene-cell line associations by differential expression of genes across cell lines
Measurement: protein expression by mass spectrometry

Higher abundance (97):
AIMP2, AK5, APC2, ATAD2, AVEN, BLM, BNC1, BRD8, BYSL, C19orf53, CD320, CENPH, CHAF1A, CIRBP, CLMN, COPD2, CPSF2, CRABP2, DDX24, DDX56, DERL1, DESI1, DNAJC2, DNMT1, DSCC1,
EIF1, EXOSC1, EXOSC7, FAM91A1, FHL3, FSAF1, GNL3L, GPATCH4, GTPBP3, HEATR3, HNRNPH1, HSDL1, IK, IL17F, IVL, MED19, METTL14, MGAT5, MRI1, MUC5B, NCOA2, NEDE, NOLC1, NONO, NPM3,
NSMCE2, NUCLEOLIN, PABPC3, PABPC4, PCBP1, PDCD2L, PLA2G4A, PLEKHA4, POF1B, POLR1A, POLR1C, POLR2F, PRPF4, PSAT1, RAB12, RABGGTB, RAD51C, RAVER1, RNF20, RPL12, RPS27A, SAMD1, SEPHS1P7, SLX9, SMARCA4,
SNW1, SRCAP, SS18, SUN5, TAGLN3, TATDN1, THOC3, TIA1, TKFC, TMEM65, TRAPPC3, TRPS1, UBE2D2, UBE4B, UBL5, UBTF, USP39, UTP23, WDR74, YME1L1, YTHDC2, ZHX1

Lower abundance (99):
CWC15, AK2, GSE1, KIAA0040, STAM2, DST, WDR48, GATB, PTPRU, ARFIP1, CDK6, AKR7A2, CACTIN, MYO1D, RAB10, POMT2, NAA25, GNG5, TIMMDC1, PPDPF, HK1, ZFYVE19, ARF6, TPD52L2, CHMP6,
HP1BP3, TRMU, EPS15, CLIP2, ACAD9, AXL, CYB5R1, RUNX1, SLC26A3, SLC35B2, SPOUT1, SEZ6L2, TSC2, SORBS2, STX17, DMAP1, GIPC2, DHX34, ARFIP2, FOXRED1, ARHGEF11, NCDN, MBD1, NOP9, CDC50A,
TPST1, RAB21, RBFOX2, ZFAND3, PSMC3IP, CSRP1, ATP2C1, GDAP2, PIK3AP1, CENPK, TECR, PIP4K2B, LRRC8A, ACADSB, SMARCA1, ARPC1A, ZC3HC1, SSBP2, POM121C, BACC1, IL27RA, PIEZO1, NUDT4, SURF2, GGA3,
SEC63, SBF1, ARX, TEX2, PLEKHF2, LRP10, GATC, MFN1, KIF3B, MTOR, AARS2, STK38L, RPS6KA1, GET4, TPP1, SLC30A9, FBXO5, PIR, SLC1A4, TSFM, DYNLL1, TAP1, MYOF, POLB

Gene list: HGC-27
cell line derived from Gastric Carcinoma Metastasis (Cell Model Passports, SIDM00290)
Link: https://cellmodelpassports.sanger.ac.uk/passports/SIDM00290
